Disease: agammaglobulinemia 8A
Species: Homo sapiens
Database: Rat Genome Database disease ontology annotations
Description: An agammaglobulinemia that has material basis in heterozygous dominant-negative mutation in the TCF3 gene on chromosome 19p13.
Identifier: DOID:0081140
Synonyms: agammaglobulinemia 8A, autosomal dominant; agammaglobulinemia 8, autosomal dominant; agammaglobulinemia, autosomal dominant, due to TCF3 defect; AGM8A
Parent terms: is a autosomal dominant disease; is a Agammaglobulinemia 8
Evidence codes: IAGP association of genotype and phenotype

Genes annotated directly (1):
- TCF3 (transcription factor 3): IAGP from ClinVar; IAGP from OMIM; IAGP from ClinVar PMID:24216514; 2 more
